# mammary gland epithelial cell proliferation

Organism: Canis lupus familiaris
Source: Gene Ontology annotations
Aspect: biological process
Evidence codes: IEA electronic annotation

The multiplication or reproduction of mammary gland epithelial cells, resulting in the expansion of a cell population. Mammary gland epithelial cells make up the covering of surfaces of the mammary gland. The mammary gland is a large compound sebaceous gland that in female mammals is modified to secrete milk.

Genes annotated directly (2):
- ID2 (inhibitor of DNA binding 2): involved in, IEA
- EPHA2 (EPH receptor A2): involved in, IEA

Identifier: GO:0033598
Parent terms: is a epithelial cell proliferation; part of mammary gland epithelium development
